Organism: Sus scrofa
Source: Gene Ontology annotations
Aspect: molecular function
Evidence codes: IEA electronic annotation

Genes annotated directly (2):
- LPCAT4 (lysophosphatidylcholine acyltransferase 4): enables, IEA
- LPGAT1 (lysophosphatidylglycerol acyltransferase 1): enables, IEA

GO term: 2-acylglycerophosphocholine O-acyltransferase activity
Catalysis of the reaction: 2-acyl-sn-glycero-3-phosphocholine + acyl-CoA = 1,2-diacyl-sn-glycero-3-phosphocholine + CoA.
Identifier: GO:0047190
Parent terms: is a acyltransferase activity, transferring groups other than amino-acyl groups
